Organism: Mus musculus
Source: miEAA, miRWalk GO mature

microRNAs (2):
mmu-miR-17-5p, mmu-miR-301b-3p

microRNA set: GO0002860 positive regulation of natural killer cell mediated cytotoxicity directed against tumor cell target
